Gene set: SW1783 CENTRAL NERVOUS SYSTEM TenPx41
Species: Homo sapiens
Database: Enrichr library CCLE Proteomics 2020
Set type: proteins with high abundance in a cell line or tissue by mass spectrometry
Resource: https://portals.broadinstitute.org/ccle

Genes (491):
TUBGCP2, CLIP2, CPT1C, UGGT2, IPO13, LMF2, FAR1, PTDSS1, PLAA, ITGA11, MINK1, CHPF2, SEC23A, GOLGA4, DCN, EMC1, IGFBP7, PHKA1, AP2M1, VPS51, CEP135, RER1, XYLT2, NOL3, COPB1,
POLR2B, BTBD9, SACM1L, DNASE1L1, SLC30A9, QARS, JAM3, CDH11, PCDHGC3, RPL32, AGO4, EMC4, DIP2C, MAN2A2, FKBP14, PSMD6, ITPR1, C1GALT1, PCDHB14, ARHGAP5, KIAA0319L, JAM2, BTN3A2, PACC1, IFT88,
TMEM38B, COL1A1, PHYHD1, ZER1, HSPB6, HTT, PDE1C, NOA1, MRPL20, PRAF2, EFEMP2, KRIT1, IP6K1, VPS13A, MAP3K6, ARL1, SEC24A, GLCE, MYO18A, BRAF, SEC62, ADAM12, MTCH1, RPL6, TGFBI,
PDCD1LG2, SLC38A10, PRDX4, SMPD1, TCTN1, LRP12, VPS52, BPNT2, TSPAN31, ABHD16A, ASPM, NT5DC2, ATP6V0C, COL12A1, HEATR5A, VEGFC, CNTNAP1, HM13, HUWE1, C4A, FAM234A, SLC16A2, SCARB2, COPA, VPS45,
ZDHHC3, YKT6, TMEM14C, TENM1, SBF2, RNF130, RPN2, CEP72, DHRSX, MOCS2, SRP72, PI4KA, NCS1, ALG1, GALNT10, SLC39A7, COPZ2, SLC25A25, HS2ST1, UNC13B, TMEM214, CUL4B, TMEM181, ATP7A, DYNLT2B,
GGH, AP3B1, GET1, ABCF2, TOR1B, ITGA5, DNAJC16, VWDE, ATP13A2, SLC25A31, POFUT2, COL2A1, ZC3H7B, ANO9, TLL2, GALNS, RPL27, PSMD1, LIMK1, MTMR1, IQSEC1, MOGS, KDM5C, CADM3, RRAD,
STX12, ARF4, BMP1, SCPEP1, FAM120A, SEMA3C, TNPO1, SRPK2, GPAA1, GBF1, HERC1, TM9SF2, VPS26B, PID1, RPL7, PPP2R5E, ITIH3, NDST1, AGPAT4, YTHDC2, PCYOX1, COL8A1, SYVN1, PIGK, KDSR,
EXT2, RPS7, EMC3, KLHL5, COLEC12, AP2B1, VWA5A, VKORC1, SYNJ2, TBC1D10B, ABCD3, HDLBP, LOXL1, EMC7, CHIC2, GOLIM4, CFI, TMX3, TMEM165, CD81, EXOC3L4, NCKIPSD, PIK3C2A, LRP1, MAPKAP1,
PTX3, TANGO6, HAPLN1, SIPA1L2, CDC42BPB, TECR, ELMO2, SURF4, ITGA1, NAGLU, STT3B, P4HA1, WDTC1, AKAP9, F8, WNK4, SNAP25, JMJD4, SERPINE2, SLC26A6, EIF3L, ARMCX1, SKIC2, PEX12, AMPH,
CCZ1, TM9SF4, COL14A1, COPB2, KCTD8, CD63, SLC37A4, ARF5, PSD3, EXOC5, PRKACB, THY1, MAGT1, SLC25A11, TFRC, POGLUT2, DAGLB, CCPG1, APMAP, EMILIN1, STX8, AP2A1, AMN1, MGAT1, EXOC1,
GLB1, MARK1, RNF145, SORCS2, MATN2, COL6A1, GYS1, ARMCX2, FAM135A, PDE4D, MAP1A, SLC25A17, REEP2, ERGIC2, ARCN1, FAM120C, MAGED1, SBF1, PGS1, MEST, GCNT1, SERPINH1, PCDHGC4, PIGT, OCRL,
TBL2, TCAF1, RPL13A, ENG, TRAPPC1, ASCC3, ATP6V0A1, TIMP1, SCG5, SLC66A2, ATG9B, SRPX, AGAP3, EXOC3, VASN, DKK3, BGN, NBAS, TOR1A, DPY19L4, NSF, CHID1, ACP2, CLN5, SRGAP2,
ABCD1, SULF2, ZDHHC7, SCAMP4, RPL19, PRSS23, FNDC3B, TRIM71, PIGX, VCAN, RAB24, AGA, SEC24D, MKS1, TAMM41, CSNK1G2, TNC, OGFOD3, GNAI2, VPS50, ABL1, B3GALT6, GLG1, RHEB, B4GALT1,
TIAM2, ASCC2, PICALM, LAMA4, IFI44L, PLOD1, COL1A2, TAGLN3, MBTPS2, PRCP, B3GAT3, ARL6, FAM162A, RPL35, ABHD12, ATP6AP1, AEBP1, SLC1A6, ZC3H7A, PSMD3, GALNT1, TSPAN9, WDR19, THBS2, FADS2,
DHX29, ANKFY1, GNA12, POSTN, JTB, MAN1B1, GASK1B, KLHL22, TLE4, NF1, BHLHE40, NID1, TBC1D20, PNPLA8, ANXA10, MAN2A1, DST, PORCN, MOSPD1, BTN3A1, ARSD, COG5, SLC39A3, CDKN2A, HTRA1,
TRO, EXOC2, EIF2B4, ZMPSTE24, JOSD2, RMC1, SETD3, GLA, RPL15, SPARC, DNAH5, SLC16A7, PIBF1, MCL1, VPS53, SEMA3A, COL6A3, CHI3L1, SLC35B2, FRYL, LRRC59, CRTAP, SAMD4B, RPL18, P4HTM,
GALNT11, HEXB, KIAA2013, SEC61A2, RHOT1, AP2A2, KBTBD2, MGP, METTL9, CROT, CA9, TM9SF3, ZDHHC20, EPM2AIP1, SKIC3, ATP11B, PPAT, COL5A1, RPL28, NID2, P3H4, PRKACA, MXRA8, ELP6, SLC25A6,
MOSPD2, COPG2, KLHL4, ZDHHC17, BACE2, SCMH1, ACACB, MAPK8IP3, ASCC1, QRICH1, RPL18A, PAICS, RPS16, GNAZ, SCAMP1, PLXNA3, PCDHGA10, HSPG2, GOSR2, ATP6AP2, ARHGAP42, G6PC3, RPL26, P4HB, STRA6,
TMEM35A, AP3M2, YIPF5, DPM1, BET1, FKBP9, MILR1, RPS9, TTYH3, AK5, TRIM56, PCYOX1L, HIP1, P3H1, C1GALT1C1, WDR54, XXYLT1, POMGNT1, TRAM2, RDH14, SND1, CD99, RFT1, ITGBL1, RPS3,
AP1M1, MAN1A2, AP2S1, PDE4A, FUCA2, DNAJC25, SRP68, LOXL2, SLC30A5, EIF4G3, SDK1, EXOC4, IL13RA2, PLPP1, TFR2, FAP
